# genitalia morphogenesis (GO:0035112)

Organism: Rattus norvegicus
Source: miEAA, GO Annotations indirect mature

microRNAs (1):
- rno-miR-200a-3p
